PD120553
Homo sapiens, Probes & Drugs

Targets (7):
- ALDH1A1 (aldehyde dehydrogenase 1 family member A1): biochemical pActivity 6.0
- BRD4 (bromodomain containing 4): cellular pActivity 6.0
- FFP: biochemical pActivity 4.95
- MAPT (microtubule associated protein tau): biochemical pActivity 4.55
- PKM (pyruvate kinase M1/2): biochemical pActivity 5.4
- RORC (RAR related orphan receptor C): biochemical pActivity 4.6
- SMN1 (survival of motor neuron 1, telomeric): biochemical pActivity 4.7
